Organism: Homo sapiens
Source: Harmonizome dataset Rummagene Transcription Factor Associations 2026
Set type: transcription factor
Association: gene-transcription factor associations from automated text-mining of biomedical literature
Measurement: association by text-mining

Genes (17):
- SOX9 (SRY-box transcription factor 9)
- SPEN (spen family transcriptional repressor)
- SPOP (speckle type BTB/POZ protein)
- SPTA1 (spectrin alpha, erythrocytic 1)
- SRC (SRC proto-oncogene, non-receptor tyrosine kinase)
- SRSF2 (serine and arginine rich splicing factor 2)
- STAG1 (STAG1 cohesin complex component)
- STAG2 (STAG2 cohesin complex component)
- STAT3 (signal transducer and activator of transcription 3)
- STAT4 (signal transducer and activator of transcription 4)
- STAT5A (signal transducer and activator of transcription 5A)
- STAT5B (signal transducer and activator of transcription 5B)
- STK11 (serine/threonine kinase 11)
- STK40 (serine/threonine kinase 40)
- SUFU (SUFU negative regulator of hedgehog signaling)
- SUZ12 (SUZ12 polycomb repressive complex 2 subunit)
- SYK (spleen associated tyrosine kinase)

Gene set: PMC12227274-CUP-52-523-s001.pdf-1-SOX2_SOX2
Study: PMC12227274
